Organism: Homo sapiens
Source: Harmonizome dataset DISEASES Text-mining Gene-Disease Association Evidence Scores
Set type: disease
Association: gene-disease associations from automated text-mining of biomedical literature
Measurement: association by text-mining

Genes (1650):
RHO, RB1, GJB2, VEGFA, MYOC, CDK4, CFH, CDK2, RPE65, SAG, PAX6, ABCA4, RBP3, CCND1, TP53, SLC26A4, AKR1B1, CRYGS, RPGR, TGFBI, CDKN2A, CRYAA, GJB6, CRX, LAMA3,
CRB1, PABPN1, CDKN1A, GUCY2D, CD4, BEST1, MYO7A, CDK6, AQP4, HTRA1, NDP, INS, FN1, TGFB1, CYP1B1, ALB, FGF2, PDE6B, MITF, OPTN, TGFB2, GJA8, RLBP1, TNF, DCXR,
VSX1, AIPL1, RPGRIP1, CASP3, IFITM2, RS1, LOXL1, USH2A, NR2E3, NRL, NYX, PRPF31, CRYGD, SOD2, ICAM1, CEP290, WFS1, RCVRN, E2F4, GJA3, CDKN1B, CRYBB2, RBL2, OPN4, CD79A,
MRAP, VSX2, CRYAB, COCH, MMP2, PRPH2, RDH5, CRYBB1, CDH23, TULP1, DPT, IGF1, MMP9, ELOVL4, FOXC1, CAT, CRYGC, ROM1, AKT1, FZD4, CFB, IL1B, TIMP3, CACNA1F, PLIN2,
GRK1, RDH12, MIP, GJB3, TMC1, E2F3, PRCD, PCNA, ESD, NPTX2, CHM, PLAT, CCL2, USH1C, HEYL, TSPO, CHST6, TYR, KCNJ10, GFAP, E2F1, WDR36, BDNF, OTOF, IL6,
OPA1, PCDH15, JUN, DNAH8, PITX2, CNTF, CCND3, TJP1, OAT, GPX1, DNTT, BFSP2, ATXN7, FOS, KRT12, STK38, FLT1, COL8A2, ACE, CRYBA1, POU3F4, GPX4, MYO15A, LYZ, GPX5,
KERA, TECTA, OCLN, MFRP, MDM2, MERTK, IMPDH1, FLNA, CNGA3, IL1A, CRYGB, CA2, CRYBA4, TNFRSF1B, OTX2, HLA-C, TRPM1, KCNQ4, GRM6, UCN, BAX, TIMP1, PLG, FOXE3, PEX19,
OPA3, CRP, FGF1, LCA5, TMPRSS3, EFEMP1, HBA2, GPR143, TLR4, CDK1, SLC4A11, LTF, EYS, PRPF3, HBA1, NGF, GJA1, PRPF8, CERKL, CCN2, POU4F1, RDH8, COL11A1, HRAS, GLB1,
GUCA1A, IKBKG, KRT3, LUM, LRP5, HLA-B, COL18A1, BBS1, FTL, CCND2, CD68, TICAM2, CX3CR1, C3, CNGB3, TIMP2, CAST, EDN1, NPR1, COL2A1, ATOH7, PDE6A, MMP1, TLR2, C2,
GALK1, RP2, GUCY2C, MYO6, HSPA4, BBS4, A1BG, TYRP1, PGF, GLUL, TSPAN12, PLEKHA1, NOTCH1, MUC5B, CRYBB3, CXCL8, ENO2, HSF4, NPHP1, MYH9, PARP1, COL11A2, E2F5, SORD, MTHFR,
UBIAD1, WHRN, GSR, POU4F3, FBN1, ARL3, KIF21A, COL11A2P1, PTGFR, LTBP2, COL4A5, NOS3, TAC1, CA4, GREM2, MBP, PITPNM1, GNAT1, LRAT, MFN2, HLA-A, THBS1, GNAT2, SLC6A1, BFSP1,
CYCS, POMC, KDR, TNC, GSTA3, RBBP4, GSTA4, THY1, HCCS, GUCA1B, F5, PJVK, STAT3, GSTA2, TF, PITX3, ITGAM, DECR1, GSTA1, SST, CXCL10, ACKR1, FASLG, FBXO7, KCNV2,
RP9, CRYBA2, MMP3, ZNF469, FTH1, SOX2, CNGB1, HMCN1, SEBOX, BSND, RP1L1, CFHR3, VCAM1, CD34, ACTG1, MYH14, AIF1, HIF1A, MPO, SYP, CABP4, FOXI1, TMPRSS4, DCN, MOG,
MNX1, GSDME, BBS2, PPT1, APPL1, CFHR1, CALB1, LIM2, ALMS1, ANGPT2, PAX3, CP, APOE, PDE6C, IL1RN, SMARCA2, RCC1, BMP4, EDA, HTRA3, LTBP3, FGFR2, ANXA5, PITX1, TMIE,
MLANA, NHS, NR3C1, RD3, H3-7, H3-3B, H3-3A, AXL, PCARE, WT1, MYBL2, HDAC1, ELANE, USH1G, ADGRV1, CAPN2, GUCA2A, FAM161A, SIX6, PTCH1, ATP6V1B1, PATE1, CDC25A, PDE6G, GPR179,
STRC, STRCP1, STRA6, RIMS1, CYP4V2, NES, CA5A, GAPDH, TACSTD2, PPARG, NARF, CCR2, GDNF, UNC119, MYOD1, ID2, SOX10, CDHR1, SERPINF1, PER1, SRC, CRB2, NPHP4, CARD17P, MTOR,
SLC19A2, IL2, G6PD, CSN1S1, RAB8A, PTGS2, IQCB1, RING1, CLN3, AQP5, AIFM1, TTR, CDKN1C, IFNB1, TLR3, BCL2L1, NXNL1, PDC, LCN1, IL4, ARL6, RPS19, PRTN3, LHFPL5, SIX1,
ATP6V0A4, ACTB, CLDN14, CDKN2B, F8, CLRN1, GPNMB, LCK, HSPG2, AHI1, EGFR, AK6, IL10, PTER, EDNRB, SKP2, NTF3, CD44, EIF2AK3, ALPG, PTGDS, ALPP, OPTC, SMAD2, ALPL,
NF1, PALS1, MBD5, CRLF1, PAX2, DHX9, PHOX2A, HDAC9, ACP3, MYD88, POU4F2, NLRP3, SNRNP200, ABCC6, COL4A3, PDGFB, ADCYAP1, F2, MYC, DCT, VWF, MATK, SERPINE1, NTF4, NF2,
TNFRSF1A, CTSC, AHR, CA14, IMPG1, DSE, SLC26A5, CCNB1, SLC1A3, BCOR, ESR1, PDZD11, MAPK8, RNASE3, GALT, COL4A4, SIX3, BEST2, PITPNM2, PBK, GSK3B, CCNE1, ATP7B, CASP9, ESCO2,
RNGTT, ATOH1, ANGPT1, HYCC1, HEY2, CASP8, IGFBP3, LACRT, NMNAT1, CDH1, CA13, LMX1B, MKKS, FGF7, VEGFB, BDP1, GSN, TTC8, ANGPTL7, CCR5, CALM2, CXCL12, TECTB, CXCL9, NOD2,
HMOX1, MAF, IFNA1, BBS5, CALM1, PRSS21, TIMM8A, COL1A1, MAPK14, SERPINC1, CALM3, CA6, PER2, OCRL, CLN8, BBS12, TXN, CD46, SHH, BBS10, ARL2, SRBD1, LGALS4, LOX, C1QTNF5,
SELE, SLC17A8, IMPG2, EPYC, BMP8B, SKP1, PTEN, CCL5, MMP14, SPARC, ZNF644, PTPA, OTOG, CREB1, CAV1, GDF6, CCL3, HRH1, CAV2, CNNM4, OCA2, SMARCA4, COL8A1, SRCIN1, CD80,
PRB3, MFN1, DDT, CFI, PROS1, PLEKHA7, CIB1, TPRN, CLN6, SALL1, PRPS1, PRL, GCNT2, UST, FSHB, LYVE1, NGFR, AQP1, CLDN5, CHKB, GJC3, TUB, PDE6D, NOG, HSPD1,
SIRT1, CTSD, PDYN, EYA4, MRPS12, E2F6, GRXCR1, BBS7, AGER, CA12, CDK7, RPGRIP1L, GIPC3, TMCO1, MLXIPL, GSTM1, CCNA2, RAX, ATM, CLUL1, IL17A, HLA-DRB1, XG, PCMTD1, MAPK3,
COL4A1, NID1, OLFM2, DHDDS, GUCY2F, MYO3A, TFEB, CNTLN, DEK, HSP90AA1, CDK9, LIPC, CCNDBP1, CDH5, GSTT4, NRP1, GSTT1, LAX1, B3GAT1, PSMD10, FOXP2, PVALB, CD59, DAND5, VEGFC,
SLC52A3, CA7, FSCN2, CSF2, PANK2, MIF, PROM1, LOXHD1, C5AR1, TSHR, RGR, TMEM114, KDM5A, CAPN5, CDKN2C, TOPORS, GATA3, PRRC2A, PRR4, PHB2, SDCCAG8, HSPA8, SPATA7, FOXP3, TMEM126A,
PPP1CA, SLC4A4, EPHA2, BMP2, CDK5, AGTR1, CERK, SMAD3, RAB3GAP1, TG, CCL11, CFHR4, FGFR1, TLR9, CRYGA, CDKN2D, GJB4, NUB1, CXCR3, MS4A2, MCOLN1, DDIT3, LMNA, MYOG, RAB27A,
IVL, SFRP1, EDN2, ATP6V0A2, BIRC5, NPS, FMOD, CTSS, PPEF1, RRH, CA8, MYCN, IL1R1, ZHX2, PRPF4, RAC1, VIP, IL2RA, BCHE, CDH2, FBLN5, CASQ1, CRYZ, EDNRA, TLR5,
EIF6, GYPC, ARR3, DHFR, PIDD1, STK38L, NEUROD1, SUB1, ATF4, RASGRF1, PLS1, FGFR3, TFRC, TULP3, NDUFA1, CCL4, NFIC, CNR1, ABHD12, CA3, ADAMTS10, KCNE1, NFIX, LIG3, STAT1,
CCR3, CA5B, KCNJ16, E2F7, TTPA, CD40, RAC3, P2RY2, TCIRG1, CHD7, SDR9C7, CISD2, ZEB1, CADM1, ESRRB, PHYH, CR1, RAP2A, B2M, TH, ESPN, HMGB1, MYO1A, TAC4, ARID4A,
CDK13, PMEL, GCDH, CHN1, CHML, HBP1, MMP8, CA1, MET, MUC4, ABCA1, DES, MMD, GPSM2, CHKA, FBXO11, OPN1MW, PON1, NPHP3, PSIP1, PTGDR, SP1, GNB1, MGAM, ATF6,
OLFM3, VCAN, MKI67, GJD2, TFE3, PSENEN, PTPN11, FRZB, CASQ2, CTLA4, SEMA3A, EP400, CD55, APOB, KRT18, KNG1, ENO1, RIPK1, FYCO1, MARVELD2, MGST1, MYO1C, MAP2, CMA1, GTF2B,
EGR1, SCARB1, TRH, BCL2L11, OTX1, SLC25A16, WDFY2, TDRD7, SELP, DNAJB1, UBR1, IGF1R, DIAPH1, ABCG2, ST18, AIRE, LTA, CHMP4B, F13B, C19orf12, PDGFC, CLU, SPG7, KLHL7, TMTC1,
TPT1, SERPING1, KIF14, CC2D2A, DNMT1, ATP6AP2, TRIM37, HEPH, NELFCD, BGN, CAMP, BLOC1S6, TBCC, SMOC1, CALCR, CDC6, BCL2, ANG, FRMD7, MTRFR, CHEK1, RPS6KB1, IRX3, TGFB3, MCAT,
FLVCR1, CLN5, AVPR2, HTR3A, HLA-DMA, HP, OSTM1, EPO, PDE5A, IRX6, CFP, MCM7, CD19, TAT, TRIOBP, XIAP, TFEC, HPR, F3, CD69, SLC17A7, CRYM, MMP10, HGF, SUV39H1,
CD40LG, NFE2L2, DNM2, CLDN7, AVP, ELOVL5, OPN1SW, EFNA5, SLC50A1, CIB2, CBS, CASP14, ID1, SRPX, ALDH1A3, KCNMA1, CDK11A, CXCL1, REN, LRIT3, AQP2, TFPT, FAM20C, MUC16, PPP1R12A,
PYCR1, PDZD7, FOXC2, EDN3, DNAJB12, GABPB1, ERBB2, CCNE2, ELN, SMAD7, GOLPH3, COL5A1, CTSB, PTH, ITGA2, CALB2, SLC16A12, COL1A2, SAP30, VLDLR, AR, NXNL2, DHX30, AQP3, GCG,
NCAM1, GSS, CEMIP, CLCN7, RET, LY96, HOXA1, SKIC2, RFC5, APAF1, ANK1, ADAM9, CA9, ASB10, CLDN1, MC1R, CYBB, TMTC2, CST4, TENT5D, HSD17B1, CASP7, IFNA2, CXCL2, TRIP11,
SDCBP, SEMA4A, JAG2, HK1, MIR184, PRF1, ESAM, ADSL, OPN1LW, PRDX6, MAK, RFC3, GK, BMP7, CRB3, DCX, CCL13, TRMU, VAX2, DEFB4A, HVCN1, CCN1, H4C3, H4C2, H4C1,
H4C6, H4C5, H4C4, H4C12, H4C11, H4C9, H4C8, H4C15, MPDZ, TFAM, H4C14, RAI2, TCF4, H4C13, TGFBR2, H4C16, CYP11B1, KRT14, KLK15, DICER1, IGFBP2, TERT, TRRAP, SIX5, VAX1,
PRPF6, AGBL4, VANGL2, SHROOM2, PIAS3, MBTPS1, NPPA, HSPA5, EBP, POLR2B, DR1, MYLK, APOA1, YY1, PLAU, MUC1, AOC3, MDH1, KEAP1, CFAP418, PRDM5, LDHA, KRAS, CX3CL1, TLR1,
MORF4, ADAMTS18, ITGAL, SLC4A5, SPP1, CCDC126, FLG, PLA2G6, DNASE1L1, TGM1, CCL20, CD86, CASP2, OTOA, INSR, DHDH, NFKBIA, EPOR, GRIA4, JAK2, BPIFA2, PHB1, OFD1, ALDH3A1, RFC4,
POLG, SOCS3, BEST4, HLA-E, RFTN1, LMLN, NOA1, TXN2, MTO1, TEN1, MYO1F, LHX2, GABRR1, CDC42, NOVA2, CALCA, GADD45A, TAP1, PRKN, HSPA1B, SLC2A1, ATIC, PPARA, POC1B, RBAK,
SUCNR1, TYRO3, GSTP1, CD36, ROBO3, MAP4, ALLC, TP63, ILDR1, KRT16, ELP4, CFHR5, TBP, SLC26A2, LGALS3, PITPNC1, ZFYVE26, CFHR2, CREBBP, HSPA1A, MSRA, ERBB3, HAND1, MDM4, RBBP9,
CST3, PARL, SIL1, MARK3, LEP, GRIA2, SRY, DGKZ, JMJD6, LARS1, B3GLCT, CHMP4A, CATSPER2, IL17RC, PROX1, EYA1, MPIG6B, GADD45G, LDLR, SMAD5-AS1, GSAP, MED4, TPO, ERAS, INVS,
NEFH, RBFOX3, CD99, HMOX2, BSG, PDE6H, SOCS5, DPYSL5, ATG5, SERPINB1, MYO1E, KRT10, HAS1, KCNQ1, CLDN19, MAPT, ADM, EIF2B4, WIPF2, PGRMC1, CSF1R, FIZ1, COA8, MDH2, TAF8,
OSCAR, GH2, CTNND2, CCDC66, FUS, BMP5, RNASEH2A, CLCNKB, FOXD3, SUMF2, IRS1, TES, EFTUD2, PPP1R18, AK2, SPRR1B, TNFRSF11B, KRT4, TGM2, OLFM1, HINT1, ROBO4, VIM, SLC24A5, SLC17A5,
FZD1, PPP2CA, RBL1, IFT88, GAD2, ATP2B2, MAOA, SLITRK6, CHAT, HMGA2, GPX3, INTS11, LIN9, ARHGAP6, NIN, F10, ANOS1, TBK1, ADAMTSL4, SCARB2, ELP1, E2F8, ISL1, MKS1, TST,
KIF3A, NR2E1, MCM8, SLC7A4, S100A8, FBXW2, DEFB103B, MMP7, S100A9, HMGCR, PLA2G1B, MECOM, NID2, LCAT, RXRA, POMGNT1, VPS13B, EFNB2, PGK1, FUT2, RAC2, MARS1, ATP2B1, IGFBP1, BSN,
JDP2, SBK1, LORICRIN, FOXF2, CXCL11, GOT2, PART1, PIK3R3, SMYD2, AATF, XPO1, BRCA1, MMP13, RFC2, NDUFA3, SYBU, PDSS1, P2RX7, CCNH, OR2AG1, RBBP6, TMEM67, MEIS2, MGP, S100A7,
BTD, ROCK1, COL4A2, IFT140, MPPED2, PITPNA, CSNK2A1, NOL3, ACAN, UHRF1, NOS2, RBP4, ZIC2, CTSA, HSF1, CDH11, RBP1, SELL, ECT2, BTAF1, PALM2AKAP2, HMX3, GGT1, FYN, OPN1MW2,
XBP1, CKAP2, NDEL1, CD22, FGF3, NRAS, TAS1R1, MLPH, ADORA2A, SRD5A3, ADCY2, C1S, DNASE2B, LAP3, SMCP, SHISA6, PRELP, RFC1, PRDM2, FBLN2, GRIA1, BAK1, SNX3, KCNJ12, FOXO4,
HFE, SDC2, LIN54, SDF4, HLA-DPB1, CCL17, INPP5A, GPR158, IGF2, EMP2, HSPB1, WDR19, XPOT, PTPRQ, SLC24A1, RNASE2, EMC3, OTC, SAA1, GLDN, KARS1, DHCR7, PISD, GH1, RHBDL1,
IRF6, CKAP5, DDX1, KIF13A, FBN2, C4A, RAB40AL, KAT2B, LAMA1, PLXDC2, BRCA2, IDO1, RELN, AQP6, H2AX, GAS7, ADORA1, CCDC28B, RPL34, EXTL3, NPY, EFEMP2, CBARP, ADRB1, DYNLT3,
ARF4, MFAP2, DNMT3B, SPHAR, LINGO1, GUSB, ARRB1, ADH5, STS, SNW1, OGFR, GOT1, KMT2A, HBEGF, CAPN10, C3AR1, MINK1, LTBP1, LPCAT1, SLC5A6, SECTM1, DYNLT1, PMM2, RHD, FRMD6,
AGK, PPP5C, VDR, DDX47, STAT6, MAPK9, CTBP2, ERCC2, TOB1, MSN, CTSF, PTGER3, NELFE, BANF1, ALDH1A1, OR1E1, KRT8, TCF3, HNF4A, CPVL, C1QBP, EIF4EBP1, TBCE, BRWD1, DCDC1,
FEN1, MEF2C, TBC1D17, A1CF, DLL1, MYO5A, CTSL, MAP3K5, PPP2CB, REV3L, MTMR10, RARB, TULP2, TPP1, MIB1, CHRDL1, CD163, ZMPSTE24, PPP6C, SH3PXD2B, MAPK1, CXCR2, HBB, HPX, WRN,
TACR1, ASPSCR1, ARL13B, ERG, MYO9A, PTPRC, MAP1LC3B, CHI3L1, LIN52, DEFB1, OTUD7A, DOCK3, OCM2, ACHE, VCL, SRSF2, MTM1, FBLIM1, SYK, CLDN11, FLVCR2, EARS2, TKT, ELMOD3, GTPBP3,
NRTN, PATJ, TFAP2A, CTRL, SLPI, TXNIP, LPA, PPP1CB, PPIG, CFAP410, TAS2R38, IL3, KLHL17, REL, CAPNS1, S100A4, THBS2, GAS1, MAP1B, SMAD4, PPP3CC, TBX2, DKK3, PER3, SBF2,
MBTPS2, HYLS1, PSMC6, PDGFRB, FGF10, BCS1L, PPP3CB, SNCG, ADORA3, GLS2, CD276, OCM, UBE3B, NDUFA5, COPB1, GJB5, SRSF3, SPI1, EZR, HESX1, DMPK, PPP1CC, AANAT, MIR183, PDLIM1,
IL27, SLC35D2, KIFC3, WARS1, IDS, TANK, PKD2, LRP6, ADRA1D, PRKCG, CDC25C, INSC, DNM1L, CCR1, ODC1, CLEC3A, ANXA1, NEUROG1, PPP3CA, CYP27A1, CDON, GNA15, CST1, PTPN12, SCGB1A1,
RDH13, KLF10, RECQL4, ZNF692, AGT, EI24, SLC23A2, CLEC2B, ITGA4, FAM161B, IGFBP5, TNS1, CHRD, DIAPH2, CCL22, SERPINA4, SCG2, BMI1, AMD1, PIGF, FOXO1, C1QA, DOCK9, MUC2, SMARCB1,
FKTN, VANGL1, IARS1, ACO2, EHF, OPRM1, DGKQ, PPEF2, PRDX5, TP53RK, OSGEP, MUC19, APLNR, MYF5, KCNIP3, THBD, CCDC50, BCR, LATS1, DEFB103A, GCLC, SALL4, PDGFRA, FADS1, NCK2,
SLC5A5, DNAH11, TGFBR3, PLVAP, VASH1, GLO1, ZAN, RAB3A, LOXL2, MAB21L2, NDUFS4, NCAN, DMBX1, FZD6, HBD, TGFBR1, FOXL2, RAB1A, PYGM, RHOA, NRP2, ARSI, ATP12A, SLC7A14, PRKAR1A,
IKBKB, ATP4A, CDC7, TOP1, SERAC1, APOH, DNAH5, FNBP4, OGT, NOX4, SLC26A3, BCO1, SP3, PON2, MYCL, PCOLCE2, CLEC10A, IL13, HS6ST3, DEFB123, TSPEAR, GK2, POU6F2, TP73, NCAPD3

Set: sensory system disease
A nervous system disease which is located in a part of the nervous system responsible for processing sensory information that consists of sensory receptors, neural pathways, and parts of the brain involved in sensory perception. Commonly recognized sensory systems are those for vision, hearing, somatic sensation (touch), taste and olfaction (smell). (Human Disease Ontology, DOID_0050155)
